Transcription factor: ZNF7 (zinc finger protein 7)
Species: Homo sapiens
Database: ChEA3 tissue library, muscle
Content: genes co-expressed with the factor in samples of this tissue

Co-expressed genes (300):
NRDE2, CATSPER2, CASP10, TAF8, ABCC9, GABPB2, ZNF383, HYPK, HINFP, NFX1, ZNF506, ZBTB25, RBM28, SPIB, HYKK, C2orf92, ZNF891, PXMP4, ZNF445, RPS6KA5, ZNF774, ZNF674, COL28A1, SLC25A45, MTO1,
SLC35E3, P2RX5-TAX1BP3, CAPS, HCAR1, RSKR, HERC2P9, AC024560.3, TCF23, ZNF70, ZNF101, C15orf40, RP11-568K15.1, NANOG, TSEN2, DLEU1, USHBP1, LAT2, SPN, ARL17B, SHPRH, ZNF280D, TTC7B, ZNF169, ZNF429, ZNF527,
ZNF713, MPV17L, RNF125, ZNF19, PAAF1, ACSF3, CMSS1, CHST12, PPP5D1P, GOLGA8R, IKZF3, LRRC74B, ZNF549, MAPKAPK5, SPP2, PSMG4, RPS6KL1, CFLAR, ZNF431, RP11-111M22.2, SH2D3A, FUT1, ZNF554, ZNF440, RP11-231P20.2,
CIITA, ZNF793, LY9, ACAP1, CYP1A2, ZNF26, LAIR1, ZNF273, LRIG2, BCAS3, EPC1, KIR3DX1, LINC02210, MCPH1, SSTR2, TMEM236, ELMOD3, MDM4, XPNPEP3, NCMAP, ZNF662, SLC25A16, RP11-386I23.1, VPS53, TMEM192,
LRCH3, ACSL6, TCEANC2, PLPP2, SCART1, IL12RB1, POLR2J3, PKD1L2, GPLD1, AL354822.1, TFAP4, SZT2, RP11-286N22.8, RP11-9J18.1, GPALPP1, BCLAF3, SGK3, ZNF814, CTD-2554C21.2, CA5A, BORCS8, DHODH, NPFFR1, LRRC57, ZNF619,
FAM221A, ZNF546, KCNB1, CTCFL, CCL22, ZNF347, KLF8, MCF2L2, SMYD4, ZNF385C, ZNF791, C12orf76, YWHAQP5, MLANA, MRPS17P1, RP11-307A17.2, MEIOC, ALOX12P2, AKR1B15, SEC14L6, ZBTB8B, CATSPERG, ZFYVE26, NOL9, ZNF493,
INPP5B, IGSF6, F2RL3, SLC27A5, ERVW-1, PROM2, RP11-124L9.2, CSPG4P12, METTL2B, UPB1, DMAC2L, PEX26, ATP1A4, KIN, PLEKHD1, C2orf81, TSPAN10, ZNF250, NOPCHAP1, ABRAXAS1, MYO15A, AMN1, MTPAP, SLFN12L, THAP6,
ZNF264, CYP4F8, TSLIG3C, CCDC30, AGO3, NWD1, GTF2IP7, PLEKHM1P1, CLN3, SNX29P2, WDR97, RP11-551L14.4, FAM47E, ZNF483, METTL21A, FRRS1L, SLC14A2, MSANTD1, POU5F2, RPAP2, ZC3H12D, ZNF430, GADL1, KIF6, ACOT11,
INO80C, NR5A2, ATXN3, GRM6, ZNF562, PIGL, MORN3, HLA-DQA1, SCAI, ZNF665, STARD8, C4BPB, SLC4A5, UGT1A1, RP11-47I22.4, LINC02898, OR7D2, CYB5R5, ZNF557, TMEM116, RASGRP3, ARID1B, CFAP74, AP3B2, SACK1F,
ATP9B, SPRYD4, NKAP, BX004987.1, HELB, ZNF100, CYP3A5, ZFP14, RP11-58E21.1, DISP2, FBXL20, SLC60A2, FGD2, GLB1L3, GSTO2, HTRA4, DRC8, SLC52A1, MACROD2, OLA1P3, PDZD7, ITK, SLC22A20P, BMS1P1, FUT2,
LA16C-431H6.6, USP49, CROCCP3, CARINH, POLR2J2, GPR82, ASPA, ANKS4B, SPATA6L, EFCAB5, RP11-586D19.1, TRMT10B, AC073333.1, DGKG, C2CD3, AC156455.2, SFXN2, SLC5A5, CCDC144BP, C12orf60, TPH2, PDE6A, SYT15, PDE12, CFAP221,
KLRK1, CENATAC, FAM106A, KLHL6, NIBAN3, GPR37L1, STAG3L3, CCDC125, TOGARAM2, ADAM32, GPR155, RP5-1000K24.2, TIGD1, ANKLE1, SLC24A4, ZNF844, ZNF471, RP1L1, FAM227A, RASEF, UBN2, RP11-484L7.2, FAM228B, SHROOM4, ELMO1
